multiple system atrophy
Homo sapiens, DISEASES (Jensen lab), knowledge channel; confidence from 1 to 5

A syndrome complex composed of three conditions which represent clinical variants of the same disease process: STRIATONIGRAL DEGENERATION; SHY-DRAGER SYNDROME; and the sporadic form of OLIVOPONTOCEREBELLAR ATROPHIES. Clinical features include autonomic, cerebellar, and basal ganglia dysfunction. Pathologic examination reveals atrophy of the basal ganglia, cerebellum, pons, and medulla, with prominent loss of autonomic neurons in the brain stem and spinal cord. (From Adams et al., Principles of Neurology, 6th ed, p1076; Baillieres Clin Neurol 1997 Apr;6(1):187-204; Med Clin North Am 1999 Mar;83(2):381-92)

Identifier: DOID:4752
Synonyms: multiple system atrophies; multiple system atrophy syndrome; multisystem atrophies; multisystem atrophy; multisystemic atrophy
Parent terms: is a synucleinopathy; is a neurodegenerative disease; is a syndrome; is a movement disease; is a basal ganglia disease; is a Primary Dysautonomias
Child terms with annotated genes: olivopontocerebellar atrophy (1)

Genes annotated directly (2):
- SNCA (synuclein alpha): confidence 5, MedlinePlus
- COQ2 (coenzyme Q2, polyprenyltransferase): confidence 5, MedlinePlus

Further genes annotated to more specific terms (1):
- ATXN2 (ataxin 2)
